# GO0002669 positive regulation of t cell anergy

Organism: Homo sapiens
Source: miEAA, miRWalk GO mature

microRNAs (4):
hsa-miR-106b-5p, hsa-mir-31, hsa-miR-31-5p, hsa-miR-324-3p
